Organism: Danio rerio
Source: Alliance of Genome Resources disease annotations
Evidence codes: IEA electronic annotation

Associated genes (1):
- lrp5 (low density lipoprotein receptor-related protein 5): implicated via orthology, IEA based on LRP5 (Hsa)

Disease: polycystic liver disease 4
A liver disease characterized by adult-onset of liver cysts arising from the bile duct epithelium that has material basis in heterozygous mutation in the LRP5 gene on chromosome 11q13.
Identifier: DOID:0060977
Synonyms: PCLD4; polycystic liver disease 4 with or without kidney cysts
Parent terms: is a polycystic liver disease
